# type B pancreatic cell differentiation

Organism: Mus musculus
Source: Gene Ontology annotations
Aspect: biological process
Evidence codes: IBA biological aspect of ancestor; IDA direct assay; IEA electronic annotation; IMP mutant phenotype; ISO sequence orthology

The process in which relatively unspecialized cells acquire specialized structural and/or functional features of a type B pancreatic cell. A type B pancreatic cell is a cell located towards center of the islets of Langerhans that secretes insulin.

Genes annotated directly (12):
- Ier3ip1 (immediate early response 3 interacting protein 1): acts upstream of or within, IMP PMID:36322741
- Rfx6 (regulatory factor X, 6): involved in, IMP PMID:20148032
- Vhl (von Hippel-Lindau tumor suppressor): acts upstream of or within, IMP PMID:25186293
- Pax4 (paired box 4): involved in, IMP PMID:14561778; IDA PMID:19665969; IMP PMID:9121556; IBA; 1 more
- Pdx1 (pancreatic and duodenal homeobox 1): involved in, IBA; ISO; IEA
- Men1 (multiple endocrine neoplasia 1): involved in, ISO
- Mnx1 (motor neuron and pancreas homeobox 1): involved in, IBA
- Mir7-1 (microRNA 7-1): acts upstream of or within, IDA PMID:22764048; IMP PMID:22764048
- Gata6 (GATA binding protein 6): acts upstream of or within, IMP (occurs in pancreas) PMID:16887115
- Pax6 (paired box 6): acts upstream of or within, IMP PMID:22764048 | involved in, IBA; ISO; IEA
- Insm1 (insulinoma-associated 1): involved in, IDA PMID:16511571
- Reg1 (regenerating islet-derived 1): involved in, IMP (part of pancreas regeneration) PMID:16405968

Further genes annotated to more specific terms (17):
- Bmp4 (bone morphogenetic protein 4)
- Bmp5 (bone morphogenetic protein 5)
- Bmp6 (bone morphogenetic protein 6)
- Cdh2 (cadherin 2)
- Cdk6 (cyclin dependent kinase 6)
- Dll1 (delta like canonical Notch ligand 1)
- Mir214 (microRNA 214)
- Mir375 (microRNA 375)
- Mir503 (microRNA 503)
- Mir541 (microRNA 541)
- Nkx2-2 (NK2 homeobox 2)
- Nkx6-1 (NK6 homeobox 1)
- Pdpk1 (3-phosphoinositide dependent protein kinase 1)
- Rfx3 (regulatory factor X, 3 (influences HLA class II expression))
- Sidt2 (SID1 transmembrane family, member 2)
- Smo (smoothened, frizzled class receptor)
- Wnt5a (WNT family member 5A)

Identifier: GO:0003309
Synonyms: pancreatic B cell differentiation; pancreatic beta cell differentiation
Parent terms: is a enteroendocrine cell differentiation; part of endocrine pancreas development
Child terms with annotated genes: type B pancreatic cell development (18); type B pancreatic cell fate commitment (1)
